Organism: Homo sapiens
Source: Enrichr library DisGeNET
Set type: genes associated with a disease
Resource: https://www.disgenet.org

Genes (17):
- EGFR (epidermal growth factor receptor)
- STK10 (serine/threonine kinase 10)
- MIB1 (MIB E3 ubiquitin protein ligase 1)
- MKI67 (marker of proliferation Ki-67)
- BRAF (B-Raf proto-oncogene, serine/threonine kinase)
- SOX2 (SRY-box transcription factor 2)
- DDX4 (DEAD-box helicase 4)
- AFP (alpha fetoprotein)
- STK11 (serine/threonine kinase 11)
- CXCL12 (C-X-C motif chemokine ligand 12)
- CD44 (CD44 molecule (IN blood group))
- TP53 (tumor protein p53)
- FGFR3 (fibroblast growth factor receptor 3)
- FGFR1 (fibroblast growth factor receptor 1)
- ESR1 (estrogen receptor 1)
- KIT (KIT proto-oncogene, receptor tyrosine kinase)
- IGHV1-12 (immunoglobulin heavy variable 1-12 (pseudogene))

Gene set: Nongerminomatous Germ Cell Tumor
